Organism: Saccharomyces cerevisiae S288C
Source: Alliance of Genome Resources disease annotations
Evidence codes: IEA electronic annotation

Associated genes (1):
- RAD3 (TFIIH/NER complex ATP-dependent 5'-3' DNA helicase subunit RAD3): implicated via orthology, IEA based on ERCC2 (Hsa)

Disease: cerebrooculofacioskeletal syndrome 2
A cerebrooculofacioskeletal syndrome that has material basis in compound heterozygous mutation in the DNA repair gene XPD (ERCC2) on chromosome 19q13.
Identifier: DOID:0080912
Synonyms: COFS2
Parent terms: is a cerebrooculofacioskeletal syndrome; is a arthrogryposis multiplex congenita; is a intellectual disability; is a cataract; is a Craniofacial Abnormalities
